absent active-zone-anchored inner hair cell synaptic ribbon
Mus musculus, Mouse Genome Informatics, Mammalian Phenotype annotations of single-gene genotypes

absence or loss of the usually single synaptic ribbon, a characteristic osmiophilic, electron-dense structure to which synaptic vesicles are tethered at the active zone of the cochlear inner hair cell afferent synapse

Identifier: MP:0004563
Synonyms: absent IHC synaptic ribbon
Parent terms: is a abnormal inner hair cell synaptic ribbon morphology

Genes whose perturbation gives this phenotype (2):
- Bsn (bassoon): Bsn<tm1Gund>/Bsn<tm1Gund> PMID:15829963
- Cacna1d (calcium channel, voltage-dependent, L type, alpha 1D subunit): Cacna1d<tm1Jst>/Cacna1d<tm1Jst> PMID:12684182
